alanine biosynthetic process
Escherichia coli K-12, Gene Ontology annotations

The chemical reactions and pathways resulting in the formation of alanine, 2-aminopropanoic acid.

Identifier: GO:0006523
Synonyms: alanine anabolism; alanine biosynthesis; alanine formation; alanine synthesis
Parent terms: is a amino acid biosynthetic process; is a carboxylic acid biosynthetic process
Child terms with annotated genes: D-alanine biosynthetic process (5); L-alanine biosynthetic process (1)
Aspect: biological process
Evidence codes: IBA biological aspect of ancestor; IEA electronic annotation; IGI genetic interaction; IMP mutant phenotype

Genes annotated directly (3):
- alaA (glutamate--pyruvate aminotransferase AlaA): acts upstream of or within, IMP PMID:20729367
- alaC (glutamate--pyruvate aminotransferase AlaC): acts upstream of or within, IGI with alaA, avtA PMID:20729367
- panD (aspartate 1-decarboxylase proenzyme): involved in, IEA; IBA

Further genes annotated to more specific terms (3):
- alr (alanine racemase 1)
- avtA (valine--pyruvate aminotransferase)
- dadX (alanine racemase 2)
